positive regulation of calcium-mediated signaling
Aspergillus nidulans FGSC A4, Gene Ontology annotations

Any process that activates or increases the frequency, rate or extent of calcium-mediated signaling.

Identifier: GO:0050850
Synonyms: positive regulation of calcium-mediated signalling; up regulation of calcium-mediated signaling; up-regulation of calcium-mediated signaling; upregulation of calcium-mediated signaling
Parent terms: is a regulation of calcium-mediated signaling; is a positive regulation of intracellular signal transduction
Regulates: positively regulates calcium-mediated signaling
Aspect: biological process
Evidence codes: IEA electronic annotation

Genes annotated directly (1):
- ANIA_04189 (putative mitogen-activated protein kinase kinase mkkA): involved in, IEA
